Gene list: replacement
Species: Homo sapiens
Database: Harmonizome dataset GeneRIF Biological Term Annotations
Set type: biological term
Association: gene-biological term associations from literature-supported statements describing functions of genes
Measurement: association by literature curation

Genes (188):
HFE, PGR, CYP17A1, APOA1, TTBK1, FMR1, IL18, LEPR, PCSK9, F5, CYP2C9, IVD, GSTM1, CCND1, HBB, COL1A1, TP53, GLA, IL6, PTGES2, PIN1, DYSF, BEST1, MBL2, YARS1,
EIF2AK3, GP1BA, VKORC1, OGA, TNFRSF11B, HLA-DRB1, MMP9, GSTK1, FEN1, NOS3, LNPEP, EPM2A, S100A9, SCNN1A, F10, SLC24A2, SOD2, TBPL2, TNNI3, ACADS, AICDA, KIN, NMNAT1, GFAP, FLT1,
P2RX7, F2, CD80, IGH, RPGRIP1, BMP7, CYCS, NPPB, SLC2A1, RPE65, TNFSF11, BCHE, CHRNA5, GP6, OPRK1, OPRM1, LAMP2, KRAS, ARSA, ESR2, CD44, ERAP2, IL18BP, TRB, CX3CR1,
HSD17B1, NR3C1, PNN, PLCG2, LCN2, CHIT1, MIF, ALOX12, CSF1, GH1, ABCA1, NAGA, VEGFA, SOS2, SULT1A1, MEN1, MIR34A, PTH, TOP1, FXN, SERPINC1, FOXP3, BST2, CYP2A6, PNLIP,
EDN1, AR, GSK3B, GRIN2B, NOD2, VWF, CDC25C, GCM2, CYP19A1, OGT, ARSB, MPO, NPR2, CA2, HTR2A, MYO7A, INS, COL1A2, FCGRT, DRD4, ADAMTS13, GHR, PTHLH, CRP, ATXN3,
PTPN1, UBC, UGT2B17, GPR119, LVRN, POMP, MTHFR, CYP2D6, LIPC, TSHR, TNF, CX3CL1, FGF23, QTRT1, CACNA1S, COL4A5, LEP, ARMS2, CYP4F2, APOE, SERPINA7, COL7A1, SNCA, SHBG, KPNB1,
GBA1, DRD2, CDH5, IL1RN, NGB, CAVIN1, LCK, SERPINE1, CCK, S100A8, KDR, ITGB3, F2R, DPYD, ALS2, KCNA2, ESR1, DKK1, BRCA1, ALOX5, COL3A1, PLAT, CETP, PF4, BMPR2,
CTNNB1, VCL, PIK3CB, RAD23A, IGF1, COMT, GGCX, LAMP1, F8, BMP5, ACE, CRYGS, F7
